GO term: toxin biosynthetic process
Species: Escherichia coli K-12
Database: Gene Ontology annotations
Description: The chemical reactions and pathways resulting in the formation of toxin, a poisonous compound (typically a protein) that is produced by cells or organisms and that can cause disease when introduced into the body or tissues of an organism.
Identifier: GO:0009403
Synonyms: toxin anabolism; toxin biosynthesis; toxin formation; toxin synthesis
Parent terms: is a toxin metabolic process; is a secondary metabolite biosynthetic process
Aspect: biological process
Evidence codes: IEA electronic annotation; IMP mutant phenotype

Genes annotated directly (1):
- cvpA (colicin V production protein): acts upstream of or within, IMP PMID:2542219 | involved in, IEA
